Organism: Rattus norvegicus
Source: Rat Genome Database disease ontology annotations
Evidence codes: ISO sequence orthology; ISS sequence or structural similarity

Genes annotated directly (9):
- Gpr101 (G protein-coupled receptor 101): ISO from CTD
- Cdkn1a (cyclin-dependent kinase inhibitor 1A): ISO PMID:18981426
- Hpgd (15-hydroxyprostaglandin dehydrogenase): ISO PMID:22580984
- Gnas (GNAS complex locus): ISO from CTD PMID:11254676
- Prl (prolactin): ISO from CTD PMID:2042694
- Gh1 (growth hormone 1): ISO from CTD PMID:1611713
- Men1 (menin 1): ISO from ClinVar PMID:30630164; ISS from MouseDO
- Aip (AHR interacting HSP90 co-chaperone): ISO from ClinVar PMID:12213383
- Ptgs2 (prostaglandin-endoperoxide synthase 2): ISO PMID:22580984

Further genes annotated to more specific terms (2):
Gnai2 Alk

Disease: growth hormone secreting pituitary adenoma
A pituitary tumor that secretes GROWTH HORMONE. In humans, excess HUMAN GROWTH HORMONE leads to ACROMEGALY.
Identifier: DOID:6255
Synonyms: acromegaly due to pituitary adenoma; ACROMEGALY DUE TO PITUITARY ADENOMA 1; familial somatotrophinoma; FIS; GH Secreting Pituitary Adenoma; GH-Secreting Pituitary Adenomas
Parent terms: is a functioning pituitary adenoma
Child terms with annotated genes: growth hormone secreting pituitary adenoma 2 (1); Familial Isolated Pituitary Adenoma (3)
